# sequestering of BMP in extracellular matrix (GO:0035582)

Organism: Mus musculus
Source: miEAA, GO Annotations indirect mature

microRNAs (14):
- mmu-miR-1187
- mmu-miR-124-3p
- mmu-miR-1903
- mmu-miR-29a-3p
- mmu-miR-29b-3p
- mmu-miR-3470b
- mmu-miR-466a-5p
- mmu-miR-466d-5p
- mmu-miR-466e-5p
- mmu-miR-466i-5p
- mmu-miR-466k
- mmu-miR-466l-5p
- mmu-miR-466p-5p
- mmu-miR-677-5p
